Organism: Homo sapiens
Source: KEA3, prePPI library
Content: binding partners predicted by PrePPI

Interacting proteins (1286):
PRKCD, JAK3, FLT4, HIPK3, APP, CDKL4, MSH6, BMX, PTPA, CCNE1, MEN1, HUNK, FGFR2, FKBP4, NUAK1, ISOC1, PSMD4, MAP3K2, DLG1, RAC1, KIT, ADRB2, PRKCG, DNAJB1, PRKCE,
CLTC, PTPN11, SMAD6, APEX1, RAB21, RNF216, UBE2V1, STK24, MYH10, ERN2, RIPK1, ATP6V1B1, DCLK1, GANAB, UBE2D1, FEM1A, GNAQ, ARHGAP10, PPP1CA, CIP2A, AP2B1, MAST3, WWP2, ENG, LDHA,
TP53BP2, SMC2, DUSP3, CSNK2A3, SUMO2, UBE3A, MAPK13, PRKAB1, GTF2E1, CDK3, YWHAH, OR10H3, SEPTIN7, FBXW11, SMNDC1, SUPT16H, PSIP1, RELA, DGKZ, HIPK4, TRIB3, APC, FSD1, STK26, PDCD4,
RAB6B, SRMS, STK11, SRC, MAP2K1, RNASEL, MTPN, MPHOSPH8, CCNA2, RAB33B, PSMC3, PLK4, ABL1, CCNY, TIE1, MLLT1, HRAS, TBL1X, NCF1B, ARFGAP2, STK36, EIF3I, AGFG1, CDKL5, GPS1,
HNRNPA0, WWP1, NUAK2, TRAF6, ANKRD11, AGAP5, PAN2, PGRMC1, PRKAR1B, TRIO, AKT1, SKP1, EIF2AK4, DCLK2, PRKAB2, RPS6KC1, CDK8, CSNK2B, ITPR3, USP39, ANKRD49, TARDBP, FYN, TBP, TRIM24,
MAP3K20, DCLK3, AAK1, RABL6, NUP62, KDR, OBSCN, MAPK8, SPEG, NSMAF, NFKB1, PRKD1, CLK2, PIN1, PLK3, YWHAB, MAP3K6, DNAJA1, MYC, BRSK2, KPNB1, EFCAB7, ACVRL1, RBPMS, TAF1,
DAPK3, MARK2, MAPK14, TGFBR1, INSRR, FKBP1A, INVS, NEK10, MYLK, ITK, EPHB4, CCT3, MAPK1, TOR1AIP1, HDAC3, NIPBL, PTBP1, GSPT1, PFKFB3, NEK9, MYO1F, BCLAF1, SPRED3, LRRK2, XPO1,
DGKI, MAPK3, NDUFA9, TAOK3, CREBBP, NSD3, RERG, TSC2, WNK3, AURKA, SNX1, USP12, HID1, NKIRAS1, BMPR1A, CAB39, MAP3K19, RPS6KA5, CAMK2D, KIN, PSKH2, ITGA4, SH3GLB1, RHOJ, GSPT2,
SPRY2, MAP4K3, RB1, THOC3, DNAJA3, AKT1S1, GATA4, PPP2R2B, SRPK1, JUN, NPHP1, MASTL, WDR46, EPHA8, MAP3K14, PSMA1, PAICS, SYN1, MYO3A, CDK2, ERN1, ANKS3, PKM, CASP3, PLAA,
EP300, CDKN1A, TSSK3, FGD4, CASP7, ERBB4, LDHB, EIF2S1, RRAS2, ANKRD28, RAB22A, PAFAH1B1, WDR70, EGFR, NEK1, TSG101, CAMK1, CDK14, SOCS2, CABLES2, CASP8AP2, HNRNPC, TGM2, TASOR2, CDKN2A,
NFKBIZ, STK4, MARK1, NOTCH1, GNAO1, RAB5C, NEDD4, SMAD4, PABPC1, RHOQ, CCNK, SUMO1, SLC25A6, SH3BP5, CAV1, PAK1, NFX1, DOCK5, POT1, PPP2CA, OSTF1, TMX1, ASB7, NBN, EIF4E,
RAP2A, AGGF1, CDC42BPA, ANKRD37, EIF2AK2, GNAZ, CDC23, AGAP11, VEGFC, EPHA1, PSMD10, NONO, SNX6, ANKRD10, CSNK2A1, ACVR1C, WASL, PTK2, PAK3, FN1, ROS1, ANAPC4, NCK2, SYK, VAV2,
TRIB2, MAP2K6, CNOT4, USP7, RPS6KA4, RAB18, GDI2, CAMK2B, LCK, PRKACG, WDR33, WAPL, PCMT1, PXK, PIK3R4, HECTD1, PRKAR1A, SOCS6, FUT8, TBK1, MAP3K10, RAN, PIK3R3, CDKN2AIP, RYK,
EIF5B, ANKRD50, SRPRB, KARS1, SHC1, SLK, TSSK2, LRRK1, HNRNPH2, CDKL3, MYH9, PPP1R12A, MRE11, DNAJC2, CBLC, PKIB, HEXIM1, GRK3, HACD3, CDC42BPB, RHEB, SH3GL1, IGFBP5, EPHA5, STK25,
RAB1A, ERP44, TLK2, GRPEL1, BCR, STAT1, TARS1, UBE2I, BMPR2, RPL23A, GNA15, WEE1, ATG16L1, CELF1, UHMK1, GNAI3, STK17B, BLK, NEK11, MYLK3, PKMYT1, RACK1, CHAF1B, DYRK1B, CDC25A,
CKS2, MMS19, WDR1, EIF2AK1, LYPLA1, JAK1, BMS1, MAPRE1, ZFYVE19, CKS1B, ZFYVE28, CDK7, ANKRD52, NRBP1, FEM1B, ROR1, PPP1R12C, KIF18A, OXSR1, EPHA7, CAD, ATP2A2, SP1, PEBP1, APAF1,
SOX2, RBBP7, UBFD1, CDK4, NEK8, ELP3, KRAS, DERL1, CDK5R1, DDX27, SLC25A5, CDK11B, CAMKK2, WDR53, AURKC, AGAP2, EFTUD2, RPS6KL1, MAP3K8, MAP3K11, PAK6, FEM1C, PRKCZ, UBE2R2, PPFIA2,
VCP, PDIK1L, RAP1A, RND3, PFKFB2, FGFR3, PRKD2, PEX13, CALR, PLK5, ETNK1, NTRK1, ARMC10, SORBS2, ROCK1, SEC22B, LEMD3, GTF2B, YWHAG, PDPK1, PRKCI, USP46, MAPK11, CDK13, MTMR6,
ANKRD34A, CUL3, NFKBIA, GNAI1, CSNK1G2, DAB2, DARS1, SCYL2, TSSK4, THOC2, PDIA3, HMGB2, KRIT1, TOP1, PSME3, INSR, BIN1, CCND3, PDGFRB, KSR1, MEX3B, PLK1, MAPKAPK3, PRAG1, CASP8,
PKIA, RAB3D, COQ8A, PLEKHF2, PPP2R2C, EHMT1, EPHA2, MDM2, GUCY2F, RNF6, UBQLN1, ATP6V1B2, P4HA1, CSNK1A1L, NFKBID, ANKMY2, RHOA, RIOK3, IPO5, CDKL2, DYRK1A, FGR, ANXA2, CTTN, TAOK1,
WNK2, G3BP1, ATM, NLRP12, CHEK2, CUL2, RAB5B, ITGB1, AHCY, PIM2, CORO1C, CCNE2, SNX33, MYLK4, MAPKAPK2, SIK3, TFRC, SUPT6H, SORBS1, RAP1B, SP100, CSDE1, CDK6, CUL5, FGFR1,
ANKAR, ANKRD17, PRKCA, CHEK1, YWHAE, CALU, UBE2K, PLCG1, HERPUD1, PHKG2, MALT1, TNNI3, NLK, CDC34, HDAC2, MAP3K9, TNRC6B, PLS3, HNRNPA2B1, NFKBIL1, TNPO2, STK38L, PTK2B, PPARG, SGK2,
IRAK4, ANKRD26, SIK2, GIN1, RPS6KB2, GNAL, PRMT5, GOLGA4, ARHGEF7, CCNT1, CNPPD1, ANKRD40, DST, MATK, TBCK, CCNB2, DCAF1, PPP2CB, HSPA5, EML4, EIF2S3, DCBLD2, PAK2, RIT1, PBK,
DDR2, CDK10, PIM1, FYB1, HNRNPR, GLS, NF2, RET, RUVBL1, NIFK, ANKRD44, NEK4, FGFR4, XRN2, DAPK1, GDI1, DENND5A, CDK16, CPSF6, POLDIP3, MAPKAP1, CDKN2B, PRDX3, MAST4, DEPTOR,
TNPO1, SIRT1, CILK1, HSPD1, MAP3K1, NEK7, CAMK1D, STK40, CDK15, RAB31, GARRE1, PACSIN3, RAB6C, THY1, TAB2, MLKL, AGFG2, PPP2R2A, NTRK3, DRG1, PKN2, TEX14, DUSP6, LMTK1, MARK3,
DCAF7, CCND1, SFN, PACS1, SPOP, PALS1, EIF2AK3, RPL27A, ANKRD65, CPSF7, PTPRC, KDM1A, MAP3K15, PRKG1, RAF1, CYLD, ASB14, CSNK1E, WDR5, ANKS1A, DUSP9, BCAR1, EIF4G2, CCNA1, ASAP1,
PSMD13, RBM27, CLK4, MAP2K7, H4C16, GTF2A2, DIRAS3, ELAVL1, ANKS4B, IRS1, ATP6V0C, CCNG1, PRKAG2, MATR3, SOCS4, SRPK2, GNAS, CD44, HNRNPA1, RBL1, CAMK2A, SBK1, BRAF, NUCLEOLIN, ACTL6A,
COPB1, ABI3, GIT1, PRKCH, TRIB1, ERGIC3, FBXW2, MKNK1, CAND1, AGAP3, FLT3, STRADB, HNF4A, RHOBTB3, RBBP4, RASA1, PEAK1, ESPNL, PRKAG1, CDKN3, LIMK1, HIPK1, PSMD3, SH3RF3, ASB8,
SYNCRIP, ANKEF1, PFKFB1, PTK6, KPNA1, STAT2, RAP2B, HACE1, HSP90AB1, VRK2, TBL1XR1, CDK19, TAOK2, RIOK1, ASB4, STAT5A, PFAS, CSNK1G3, RHOT2, DYRK3, GNAI2, TSSK1B, SORBS3, ANKRD9, SMAP1,
PPM1F, PNCK, ABL2, RRAS, RAB35, MADD, PRKX, GIMAP8, GRK6, HCLS1, CCND2, VAV1, PPP2R1A, MAPK9, MARK4, BTK, DDR1, ATXN1, DYRK4, PRKY, ABTB2, PRKAR2A, GNA11, RPS6KB1, STK31,
HNRNPH1, LARP4, CDC7, GNB2, YBX3, PAK1IP1, U2SURP, MAPK6, RHOT1, RAB2A, AKT3, TESK2, SPOPL, SEPTIN2, ARAF, HNRNPK, STK39, SLF1, TONSL, TNKS2, SGK1, RBM48, ARL8B, NUP43, NCS1,
PSMD2, PYGO2, UBC, P4HB, CFLAR, TP53RK, TNS1, LARP4B, DIPK1A, LMTK3, NRAS, GTF2H1, FKBP15, CDKL1, GRK4, CREB1, CAMKK1, HSP90AA1, DYNC1I2, ACAP2, MCM3, SH3RF1, CDKN2C, IFT22, RPS6KA3,
SH3KBP1, MSN, HMGB1, HSPH1, ING5, MAPK7, CDK9, GTPBP4, MAPK4, GIT2, IRS2, TTBK1, BLZF1, NRK, UCKL1, MAP3K12, CDC16, CCNI, HNRNPF, PDCD6IP, CDKN1B, RIOK2, STRAP, CTNNB1, RAB11B,
MAP3K5, VRK3, ESYT2, CDK20, BMP2K, ING4, EIF4B, ANKRD13C, MRAS, BMPR1B, SIK1, NPEPPS, BTF3, PDPK2P, SH3PXD2A, CDC20, ARL13B, STK10, PIF1, MAPKAPK5, INPPL1, CCNJ, TARBP2, CSNK1G1, CAMK1G,
ABI1, CDKN2D, DOCK2, PKIG, MAP3K21, SOCS3, PPFIA4, PDGFRA, GRB2, HDAC1, STK32C, DUSP7, MIB1, MAK, TNK1, HNRNPM, MYO6, PLD1, AKT2, MAP3K3, PSMB3, CLK1, LATS2, RAB27A, BRCA1,
ACP1, GPS2, FER, CCNC, ZAP70, PABPC4, RAD23A, RPS6KA2, ULK1, CUL4A, GAK, SH3GL2, ILK, BUB1B, GNAT1, SARS1, PAK4, EIF4G3, STKLD1, ANKRD54, MYL2, AURKB, CDC42, SOCS1, YWHAZ,
BUB3, ANKRD27, ALK, IRAK2, STRADA, BCCIP, PGM3, NTRK2, BRSK1, NEDD4L, MAP3K4, CUL1, MAPK8IP3, FES, SCYL3, MAP4K2, SOD2, GIMAP6, ULK3, SNX27, EZR, ROCK2, CDK17, CAMKV, NEK2,
VRK1, MAP2K3, GSK3A, RAP2C, FNBP1L, CDK18, ADAM9, WNK1, VAV3, ADAM10, IVNS1ABP, MTOR, SPRED2, FLT1, MAST2, CDK5R2, ESPN, SNRK, NEK6, STK32A, RHOB, CCNP, YWHAQ, ULK2, MAPK12,
IQGAP1, IKBKB, SPRED1, ANKRD16, STK38, RAD23B, RALB, HTT, BAG5, NEK5, WDR48, MAP2K4, IRAK3, CDC14B, ERBB2, DUSP8, DDB1, STK17A, HIPK2, TEC, DVL1, ILKAP, HNRNPA3, STK3, STK32B,
BTRC, LATS1, DAPK2, EIF4G1, SGK3, EXTL3, TRIM23, IKBKE, UACA, CCNL2, CSNK1A1, SND1, RAD21, GADD45A, ENOX2, PRKACB, MAP2K5, MINK1, TP53, AGAP7P, VIM, CAMK2G, GNB5, ARRB2, ANKIB1,
PSEN1, TEK, CMPK1, NUP98, CYB5R3, TTBK2, DUSP10, UBR2, UBN1, RPS3, TNKS, RAB10, ESR1, CCNB1, PHKG1, ANKRD42, PRKCB, GRK2, CISH, NUS1, GNB4, PRKAA2, CCNG2, KALRN, ITGB3,
MYLK2, TGFBR2, ELP1, CCNT2, MAP3K13, TFAP4, NEK3, SH3RF2, ATRN, ABCE1, HSPA8, RAB29, PRKACA, WNK4, SMAD3, FBXO28, G6PD, PTBP3, FRS2, LDLR, CDK1, MAPK8IP1, LYN, RAC2, PYDC1,
NCK1, CDC42BPG, RIPK2, CEP43, FLNA, DDX3X, SQSTM1, ZDHHC17, RBL2, PRKAR2B, PRKD3, STAT3, TLK1, GRK1, ACVR1B, NEDD9, MBIP, BIRC5, TCF3, RWDD1, ASB10, BARD1, GNB1, MKNK2, MBP,
VDAC1, DZANK1, PRKG2, ACBD6, GNA13, POMK, MAP4K5, MAST1, RRAGC, CRK, RBM39, GSK3B, TAF5, RPLP0, LAMTOR5, COP1, PAK5, STK35, PLK2, HOMER1, IDE, PLEK, STK16, ATR, PSME1,
SRSF1, YES1, DMPK, EPHB2, PASK, PDCD10, NDFIP2, FZR1, CHUK, NRBP2, EEF2, PSMD1, ERBB3, CSNK1D, TESK1, PPP1R27, CCNF, TAF4, OS9, NPM1, ACVR2A, PKN1, AGAP1, MAP4K4, BECN1,
CSNK2A2, CDC37, PPP2R2D, SFPQ, ACAP1, LIMK2, IPO7, PSMA2, CAPNS1, ITCH, PTEN, GALNT1, TNK2, TERF1, NIM1K, MUSK, RABL3, TRPM7, WDR11, PLCG2, SPEN, MYH11, RAB4A, CIT, BMP7,
RALA, CKB, PPP1R2, EPB41L5, NF1, PARP1, EFL1, MELK, PRKDC, RASL10B, KIF5B, RAB11A, SRSF10, RCOR1, MAP3K7, UTP18, HSPA4, SPTBN4, RAB14, BOP1, LYST, TRIM28, G3BP2, PSMA3, ANKS6,
FRK, TRAF2, HCK, CUL4B, MERTK, RSF1, GRK7, ULK4, APBB2, TTK, TNIK, RAB8B, SIN3A, CTR9, PLEKHA1, MOS, RIPK3, POLR2E, PSKH1, ROR2, NOTCH4, PPP1CB, CLK3, STAT5B, DUSP16,
SCLT1, SOCS7, CDK11A, EIF4A3, KPNA6, SNX9, PSMD11, PIK3CA, RIT2, PPP1R16A, COPB2, DYRK2, CASK, MAP4K1, RAD50, DIPK2A, ACVR1, ARHGEF6, MOB1B, DBNL, PSMB7, ARL10, EIF3B, PPFIA1, JAK2,
PRP4K, MAP2K2, PPIA, PRKAA1, PHIP, DUSP22, RAB6A, WDR12, IGF1R, CAPRIN1, GNA14, CDK12, CDK5, CDC27, PIK3R2, GRK5, CAP1, SOCS5, RPL24, GTPBP10, GNB3, ING3, IRAK1, RAB5A, KIDINS220,
AXL, SRCIN1, ENO1, PRKCQ, RPS6KA1, RTN4, OSBPL1A, TSSK6, TP73, RPS6KA6, EPHA4, ANP32B, SRPK3, SF3B2, RPS6, HBEGF, RAI14, PIM3, MAPK15, GABPB1, SCLY, SCYL1, PIK3R1, IBTK, LMTK2,
ARRB1, AP2A1, KCTD5, CSF1R, SRP9, CLIP3, ACVR2B, PKN3, CCNYL1, NOTCH2, CSK

Kinase: PAK2 (p21 (RAC1) activated kinase 2)
